# epidermal appendage tumor

Organism: Rattus norvegicus
Source: Alliance of Genome Resources disease annotations
Evidence codes: IEA electronic annotation

Associated genes (1):
- Tmem207 (transmembrane protein 207): implicated via orthology, IEA based on Tmem207 (Mmu)

Identifier: DOID:2433
Synonyms: neoplasm of skin with adnexal differentiation; neoplasm of the skin appendage; skin appendage tumour
Parent terms: is a skin benign neoplasm
